# Hypotrichosis Simplex

Organism: Homo sapiens
Source: Enrichr library GeDiPNet 2023
Set type: genes associated with a disease
Resource: http://gedipnet.bicnirrh.res.in/

Genes (10):
- SNRPE (small nuclear ribonucleoprotein polypeptide E)
- CDSN (corneodesmosin)
- RPL21 (ribosomal protein L21)
- APCDD1 (APC down-regulated 1)
- KRT74 (keratin 74)
- LPAR6 (lysophosphatidic acid receptor 6)
- LSS (lanosterol synthase)
- DSG4 (desmoglein 4)
- LIPH (lipase H)
- PSORS1C1 (psoriasis susceptibility 1 candidate 1)
